GO term: GMP metabolic process
Species: Homo sapiens
Database: Gene Ontology annotations
Description: The chemical reactions and pathways involving GMP, guanosine monophosphate.
Identifier: GO:0046037
Synonyms: GMP metabolism
Parent terms: is a purine ribonucleotide metabolic process; is a purine ribonucleoside monophosphate metabolic process
Child terms with annotated genes: GMP biosynthetic process (15); GMP catabolic process (6)
Aspect: biological process
Evidence codes: IBA biological aspect of ancestor; IDA direct assay; IEA electronic annotation

Genes annotated directly (2):
- NT5C2 (5'-nucleotidase, cytosolic II): involved in, IDA PMID:1659319; IDA PMID:9371705; IBA
- GMPR2 (guanosine monophosphate reductase 2): involved in, IDA PMID:22037469

Genes annotated directly: involved in, IEA (8):
GUK1, TJP2, DLG2, MAGI3, CASK, MPP1, CARD11, DLG1

Further genes annotated to more specific terms (19):
- ADA (adenosine deaminase)
- ADK (adenosine kinase)
- ADSL (adenylosuccinate lyase)
- AMPD1 (adenosine monophosphate deaminase 1)
- AMPD2 (adenosine monophosphate deaminase 2)
- APRT (adenine phosphoribosyltransferase)
- ATIC (5-aminoimidazole-4-carboxamide ribonucleotide formyltransferase/IMP cyclohydrolase)
- GART (phosphoribosylglycinamide formyltransferase, phosphoribosylglycinamide synthetase, phosphoribosylaminoimidazole synthetase)
- GDA (guanine deaminase)
- GMPS (guanosine monophosphate synthase)
- HPRT1 (hypoxanthine phosphoribosyltransferase 1)
- IMPDH1 (inosine monophosphate dehydrogenase 1)
- IMPDH2 (inosine monophosphate dehydrogenase 2)
- NT5C (5', 3'-nucleotidase, cytosolic)
- NT5M (5',3'-nucleotidase, mitochondrial)
- PAICS (phosphoribosylaminoimidazole carboxylase and phosphoribosylaminoimidazolesuccinocarboxamide synthase)
- PFAS (phosphoribosylformylglycinamidine synthase)
- PPAT (phosphoribosyl pyrophosphate amidotransferase)
- XDH (xanthine dehydrogenase)
